Organism: Caenorhabditis elegans
Source: Alliance of Genome Resources disease annotations
Evidence codes: IEA electronic annotation

Associated genes (1):
- age-1 (Phosphatidylinositol 3-kinase age-1): implicated via orthology, IEA based on PIK3CA (Hsa)

Disease: cutaneous Paget's disease
A skin carcinoma that is characterized by infiltration of the skin by neoplastic large cells with abundant pale cytoplasm and large nuclei with prominent nucleoli.
Identifier: DOID:3450
Synonyms: cutaneous Paget disease; Extra Mammary Paget's Disease; extramammary Paget's disease; extra mammary Paget disease; extramammary Paget disease; extra-mammary Pagets disease
Parent terms: is a adenocarcinoma; is a skin carcinoma; is a Ductal, Lobular, and Medullary Neoplasms
